Curated Gene Ontology annotations of one organism
Evidence codes: ISS sequence or structural similarity

cytochrome-c oxidase activity (molecular function, GO:0004129)
- MT-CO2 (Cytochrome c oxidase subunit 2): enables, ISS; contributes to, ISS

identical protein binding (molecular function, GO:0042802)
- OPN1MW (Medium-wave-sensitive opsin 1): enables, ISS

mitochondrial inner membrane (cellular component, GO:0005743)
- MT-CYB (Cytochrome b): located in, ISS
- MT-CO2: located in, ISS

nucleus (cellular component, GO:0005634)
- ASH2L (Set1/Ash2 histone methyltransferase complex subunit ASH2): located in, ISS

photoreceptor outer segment (cellular component, GO:0001750)
- OPN1MW: located in, ISS

plasma membrane (cellular component, GO:0005886)
- OPN1MW: located in, ISS

respiratory chain complex IV (cellular component, GO:0045277)
- MT-CO2: part of, ISS

absorption of visible light (biological process, GO:0016038)
- OPN1MW: involved in, ISS

Organism: Sciurus carolinensis
